GO term: positive regulation of androgen secretion
Species: Mus musculus
Database: Gene Ontology annotations
Description: Any process that activates or increases the frequency, rate or extent of androgen secretion.
Identifier: GO:2000836
Parent terms: is a positive regulation of steroid hormone secretion; is a regulation of androgen secretion
Regulates: positively regulates androgen secretion
Aspect: biological process
Evidence codes: IEA electronic annotation; ISO sequence orthology; ISS sequence or structural similarity

Genes annotated directly (1):
- Nkx3-1 (NK3 homeobox 1): involved in, ISS; IEA; ISO
